# negative regulation of axon regeneration

Organism: Rattus norvegicus
Source: Gene Ontology annotations
Aspect: biological process
Evidence codes: IEA electronic annotation; IMP mutant phenotype; ISO sequence orthology; ISS sequence or structural similarity

Any process that stops, prevents, or reduces the frequency, rate or extent of axon regeneration.

Genes annotated directly (13):
- Xylt1 (xylosyltransferase 1): involved in, IMP PMID:18765417
- Neo1 (neogenin 1): acts upstream of or within, ISO
- Trpv1 (transient receptor potential cation channel, subfamily V, member 1): involved in, IMP PMID:29768956
- Inpp5f (inositol polyphosphate-5-phosphatase F): involved in, IEA; ISO
- Ptprs (protein tyrosine phosphatase, receptor type, S): involved in, ISS; ISO
- Kremen1 (kringle containing transmembrane protein 1): involved in, ISO
- Rgma (repulsive guidance molecule BMP co-receptor a): involved in, IMP PMID:16585268
- Rtn4r (reticulon 4 receptor): involved in, ISS; ISO
- Pten (phosphatase and tensin homolog): involved in, ISO
- Epha4 (Eph receptor A4): involved in, IMP PMID:17970742; ISS; ISO
- Lrig2 (leucine-rich repeats and immunoglobulin-like domains 2): acts upstream of or within, ISO
- Fignl2 (fidgetin-like 2): involved in, IMP PMID:33872220; IEA; ISO
- Rtn4rl1 (reticulon 4 receptor-like 1): involved in, ISS; ISO

Shown not to apply (1):
- Epha4 : involved in, IMP PMID:17418490

Further genes annotated to more specific terms (5):
- Kiaa0319 (KIAA0319 homolog)
- Rtca (RNA 3'-terminal phosphate cyclase)
- Rtn4 (reticulon 4)
- Spp1 (secreted phosphoprotein 1)
- Tnr (tenascin R)

Identifier: GO:0048681
Synonyms: down regulation of axon regeneration; down-regulation of axon regeneration; downregulation of axon regeneration
Parent terms: is a negative regulation of response to external stimulus; is a regulation of axon regeneration; is a negative regulation of neuron projection regeneration; is a negative regulation of response to wounding
Regulates: negatively regulates axon regeneration
Child terms with annotated genes: negative regulation of collateral sprouting of intact axon in response to injury (1); negative regulation of sprouting of injured axon (3); negative regulation of optical nerve axon regeneration (1)
